Set: Human adenovirus 56 DNA polymerase (gene: E2B)
Species: Homo sapiens
Database: Enrichr library Virus-Host PPI P-HIPSTer 2020
Set type: human proteins that interact, or are predicted to interact, with a virus or viral protein
Resource: http://phipster.org/

Genes (30):
PKM ESR1 RBL1 GRB2 TBP EZR STAT3 YWHAZ ARRB2 YWHAQ VCAM1 YWHAG BRCA1 CTNNB1 TRIB3 EGFR YWHAB ELAVL1 APP EP300 TARS1 YWHAH RB1 TERF2 YWHAE
CDK2 GSK3B CSNK2A1 SUMO2 BAG3
